Experiment (factor, cell type, genome): SRF K562 HG19
Species: Homo sapiens
Database: ChEA3, ENCODE ChIP-seq library
Content: genes bound by the factor in one ENCODE ChIP-seq experiment

Putative targets (817):
AARSD1, AASDH, ABCB10, ABCC5, ABCE1, ABITRAM, ACOX3, ACSF3, ACTB, ACTG1, ACTR3, ACYP2, ADAT2, ADPGK, ADSL, AGA, AIDA, AIM2, AK8, ALKBH3, ANAPC10, ANAPC2, ANKRD30BL, ANKS1A, ANP32B,
AP1G1, AP2B1, AP3S2, AP4B1, APIP, AQR, ARHGAP1, ARPC4, ARPC4-TTLL3, ARSK, ATAD3A, ATAD3B, ATP6V0B, ATRIP, ATXN1, ATXN1L, AURKA, AURKAIP1, B4GALT1, B9D2, BANF1, BAP1, BATF2, BCL10, BCL2L12,
BCL2L2, BCL2L2-PABPN1, BDP1, BLOC1S5, BLOC1S5-TXNDC5, BMS1, BMS1P4, BOD1, BRD3OS, BRF2, BRIX1, BROX, BUD23, BYSL, C1D, C2CD5, C8G, CAP1, CAPZB, CARF, CBLL1, CCAR2, CCDC12, CCDC124, CCDC59,
CCDC86, CCNA2, CCNB1IP1, CCNL2, CCNQ, CCNT2, CCT8, CDC123, CDCA5, CDK11A, CDK11B, CDK5RAP1, CENPW, CEP290, CEP70, CFL1, CHMP1B, CIDECP1, CIMAP1B, CLN5, CLPTM1L, CMTR1, CNN1, CNN2, CNOT1,
CNOT7, COPS4, COX16, COX19, CPPED1, CPSF4, CRNDE, CSNK1G2, CSTF1, CTC1, CTCF, CTDP1, CTDSP1, CTNNBIP1, CTSA, CTU2, CUL4A, CWC25, CWF19L1, CYP20A1, CYP46A1, DAPK3, DCAF10, DCAF5, DCLRE1B,
DCP1A, DCP1B, DCTN5, DCTN6, DDAH1, DDR2, DDX11L2, DDX28, DDX51, DDX55, DEGS1, DGKH, DHDDS, DHPS, DHRS1, DHRS13, DIP2A, DLD, DMAP1, DMBX1, DNAAF19, DNAJB12, DNAJC2, DNAJC30, DNAL4,
DNTTIP1, DPH1, DPH3, DPY19L3, DPY19L4, DPY30, DRC8, DSTYK, DTWD1, DUS2, DUSP5, DVL1, DXO, DYNC2H1, DYNC2I1, DYNC2LI1, DYNLRB1, DYNLT2, E2F8, ECH1, EDC4, EEF1B2, EFTUD2, EGR1, EGR3,
EGR4, EID1, EIF1AD, EIF2A, EIF2B1, EIF2B2, EIF2B3, EIF3H, EIF4EBP1, EIF6, EIPR1, ELL2, ELP1, EMC3, EMC4, EME2, EMP3, ENTPD5, EPPK1, ERLIN2, EXOC2, F2RL3, FAM32A, FAM53C, FAN1,
FANCD2, FASTKD4, FBL, FBXL15, FBXL9P, FBXO7, FBXW2, FBXW5, FBXW9, FGD6, FGFR1OP2, FKBP5, FKBPL, FOS, FOSB, FOSL1, FOSL2, FOXRED1, FRA10AC1, FRG1BP, FUBP3, GABARAPL2, GALNT4, GATC, GBE1,
GBP2, GCSH, GEMIN7, GHITM, GIN1, GINS3, GLB1L, GLIPR2, GLOD4, GLRX3, GMEB2, GNG5, GNPTG, GORASP1, GP1BB, GPAM, GPATCH4, GPHN, GPKOW, GRK6, GRPEL2, GSTCD, GSTP1, GTF2H3, GTF3C3,
GTPBP10, H2AC12, H2BC12, H3C1, H4C1, HACE1, HDGF, HEATR5A, HELQ, HEMK1, HERPUD1, HEXD, HFM1, HINT3, HIPK1, HIPK2, HIRA, HMGXB3, HMGXB4, HMX3, HNRNPA1L2, HNRNPD, HNRNPF, HOMER1, HSF2BP,
ICE1, IDH3B, IER2, IFT56, IGHMBP2, IKZF2, ING4, INO80, INTS12, INTS13, IPO11, IPO4, IPPK, IQCC, IQGAP1, IRF3, IRX5, ISY1, ISY1-RAB43, JMJD4, JMJD6, JRK, JUNB, KAT5, KBTBD4,
KCTD16, KCTD5, KDM3A, KDM8, KIF16B, KLC4, KLF7, KLHDC10, KLHL20, KLHL21, KPTN, KRAS, LACTB, LAMTOR5, LANCL2, LAS1L, LENG8, LIMA1, LINC00273, LIPT2, LMBRD2, LRP12, LRRC40, LUC7L2, LZIC,
MAGOH, MAGOHB, MAP3K11, MAP3K14, MAPK14, MAPKAPK2, MAPKAPK5, MBNL1, MBNL1-AS1, MCL1, MCM3AP, MED20, MED23, MED27, MED6, MED9, MEGF8, METTL23, METTL4, METTL9, MFN2, MIB2, MICALL2, MIF4GD, MIMS1,
MIR1470, MIR3143, MIR3648-1, MIR4505, MIR4530, MIR4657, MIR4727, MIR663A, MIR663B, MITD1, MLST8, MMADHC, MNAT1, MOB3C, MORC2, MORC3, MRM3, MRPL16, MRPL2, MRPL21, MRPL30, MRPL39, MRPL4, MRPL40, MRPL44,
MRPL55, MRPL58, MRPS15, MRPS17, MRPS18C, MRPS23, MRPS31, MRPS34, MRRF, MTCH1, MTERF4, MTFR2, MTG2, MTHFSD, MTMR9, MTOR, MTX1, MUS81, MYL12A, MYL6, MYL9, MZF1, NACC1, NCOR1, NDC1,
NDC80, NDOR1, NDUFA10, NDUFA5, NDUFAF1, NDUFB6, NDUFS1, NDUFS3, NDUFS7, NDUFV1, NEURL2, NFE2L2, NFKBIB, NFX1, NFXL1, NIPA2, NKAP, NLRP6, NME1, NME1-NME2, NME3, NMI, NMNAT1, NOC4L, NOL10,
NOL12, NOLC1, NOSIP, NPAS2, NPHP1, NPLOC4, NR1H2, NR2F1, NR2F6, NRAS, NRIP1, NUBPL, NUDT19, NUDT5, NUP107, NUP153, NUP155, NUP42, OFD1, OPA1, ORMDL3, OSGIN2, OTUD7B, OXNAD1, P2RX2,
PABIR1, PALB2, PARN, PARP1, PCF11, PCID2, PCM1, PCNX3, PCYT1A, PDCD5, PDCL3, PDLIM5, PDLIM7, PET117, PEX1, PEX10, PEX13, PEX14, PEX16, PEX3, PFAS, PFKFB3, PFN1, PGBD4, PGD,
PHF7, PIGG, PIGL, PIGU, PIKFYVE, PINX1, PKNOX1, PLA2G15, PLOD1, POC1B, POC1B-GALNT4, POLA1, POLB, POLD1, POLR1F, POMT1, POP4, POU3F2, PPIA, PPIG, PPIL4, PPM1A, PPM1B, PPP1R37, PPP2R3B,
PRDM4, PRM1, PROKR1, PRPF31, PRR14, PRRG2, PRRT3, PRSS27, PSCA, PSMB1, PSMB2, PSMD3, PSME3, PSMG4, PTCD1, PTER, PTGR3, PTMS, PTOV1, PTPN11, PTPRCAP, PURB, PUS10, PWP1, RAB11A,
RAB11B, RAB11FIP1, RAB1A, RAB8B, RAD1, RAD51AP2, RAD54L, RAET1K, RAF1, RALBP1, RANBP1, RANBP6, RANBP9, RAPGEF6, RASAL2, RBBP5, RBM15B, RBM18, RBM28, RBM42, RBM48, RBSN, RCE1, REV3L, REXO4,
RIC1, RIF1, RLF, RMDN3, RNF166, RNF8, RNH1, RNMT, RNPS1, RNU11, ROCK1P1, RPIA, RPL10, RPL18, RPL21, RPL21P28, RPL22, RPL23, RPL24, RPL29, RPL32, RPL37, RPL38, RPL8, RPLP2,
RPN1, RPRD1B, RPS15A, RPS20, RPS6KB2, RPS7, RPS8, RRM1, RRP1, RRP1B, RSF1, RSPH3, RSRC1, RSU1, RUNDC1, RWDD1, S100PBP, SAR1B, SBDS, SBDSP1, SCAND1, SEC16A, SEC22B, SECISBP2, SEMA3G,
SENP5, SEPTIN7P2, SEPTIN7P9, SERP1, SF3A3, SF3B5, SINHCAF, SIRT2, SKIC3, SKP2, SLC20A2, SLC25A53, SLC35E1, SLC35F5, SLC39A13, SLC39A3, SLC43A1, SLC44A1, SLC4A3, SLTM, SLX9, SMG7, SMG7-AS1, SMG8, SNAP47,
SND1, SNHG7, SNORA17A, SNORA21, SNORA70, SNORA7A, SNORD46, SNORD54, SNORD55, SNRPA1, SNRPB2, SNRPC, SNX16, SNX18, SPATA13, SPHK2, SPRR2C, SPTLC1, SPTY2D1, SRF, SRPRA, SRRM1, SRSF11, SSBP1, SSNA1,
SSU72, ST7, ST7-AS1, ST7-OT4, STAT5B, STK16, STX10, STX16, STX16-NPEPL1, STX18, STX18-AS1, SUN2, SUPV3L1, SURF6, SYNJ2, TACO1, TADA3, TAF11, TAF3, TAF5L, TALDO1, TAOK3, TBC1D10B, TBC1D14, TBC1D22A,
TBCE, TBL3, TBP, TBX18, TBXAS1, TCEA1, TCF7, TCIRG1, TEFM, TERC, TEX2, TFPT, THBS3, THEM4, THOC1, THSD1P1, THUMPD1, TIGD6, TLE3, TMBIM4, TMEM128, TMEM134, TMEM164, TMEM167B, TMEM203,
TMEM208, TMEM222, TMEM242, TMEM25, TMEM91, TMTC3, TNIK, TNPO3, TOMM6, TOP3B, TOPBP1, TOR1AIP1, TPI1P2, TPK1, TPR, TPTEP1, TRAF3IP2-AS1, TRAPPC10, TRAPPC12, TRAPPC2, TRAPPC2B, TRIAP1, TRIP4, TRMT1, TRMT2A,
TRMT44, TRMT61B, TSHZ1, TSHZ3, TSLIG3B, TSN, TSR2, TTC21A, TTI1, TUFT1, TUG1, TYW1, TYW1B, TYW2, U2AF1, U2SURP, UBALD1, UBAP2L, UBXN10, UFL1, UPF2, URB2, USP14, USP16, USP20,
USP30, USP42, VAMP4, VCL, VCPKMT, VEZT, VIL1, VKORC1L1, VPS13D, VPS18, VPS25, VPS28, VPS37A, VPS72, VWDE, WAC, WDR1, WDR11, WDR12, WDR13, WDR24, WDR36, WDR45B, WDR47, WDR74,
WFDC3, WIZ, YARS1, YBEY, YIPF5, YTHDF2, ZBTB40, ZBTB45, ZBTB7B, ZC3HC1, ZEB1, ZER1, ZFAND2A, ZFPL1, ZFYVE28, ZMIZ2, ZNF165, ZNF181, ZNF252P, ZNF26, ZNF268, ZNF3, ZNF35, ZNF391, ZNF408,
ZNF414, ZNF426, ZNF460, ZNF547, ZNF548, ZNF579, ZNF614, ZNF644, ZNF721, ZNF76, ZNF837, ZNF850, ZNF93, ZNHIT3, ZSWIM4, ZSWIM6, ZYX
